Organism: Homo sapiens
Source: Harmonizome dataset HMDB Metabolites of Enzymes
Set type: metabolite
Association: protein-metabolite associations by manual literature curation
Measurement: association by literature curation

Genes (77):
- ABCB4 (ATP binding cassette subfamily B member 4)
- APOA5 (apolipoprotein A5)
- ARFGAP1 (ARF GTPase activating protein 1)
- ATP10A (ATPase phospholipid transporting 10A (putative))
- ATP10B (ATPase phospholipid transporting 10B (putative))
- ATP10D (ATPase phospholipid transporting 10D (putative))
- ATP11A (ATPase phospholipid transporting 11A)
- ATP11B (ATPase phospholipid transporting 11B (putative))
- ATP11C (ATPase phospholipid transporting 11C (ATP11C blood group))
- ATP8A1 (ATPase phospholipid transporting 8A1)
- ATP8A2 (ATPase phospholipid transporting 8A2)
- ATP8B1 (ATPase phospholipid transporting 8B1)
- ATP8B2 (ATPase phospholipid transporting 8B2)
- ATP8B3 (ATPase phospholipid transporting 8B3)
- ATP8B4 (ATPase phospholipid transporting 8B4 (putative))
- ATP9A (ATPase phospholipid transporting 9A)
- BDH1 (3-hydroxybutyrate dehydrogenase 1)
- CEPT1 (choline/ethanolamine phosphotransferase 1)
- CHKA (choline kinase alpha)
- CHPT1 (choline phosphotransferase 1)
- CLC (Charcot-Leyden crystal galectin)
- LCAT (lecithin-cholesterol acyltransferase)
- LPCAT1 (lysophosphatidylcholine acyltransferase 1)
- LPCAT2 (lysophosphatidylcholine acyltransferase 2)
- LPCAT3 (lysophosphatidylcholine acyltransferase 3)
- LRAT (lecithin retinol acyltransferase)
- LYPLA1 (lysophospholipase 1)
- LYPLA2 (lysophospholipase 2)
- MOGAT2 (monoacylglycerol O-acyltransferase 2)
- PCTP (phosphatidylcholine transfer protein)
- PCYT1A (phosphate cytidylyltransferase 1A, choline)
- PCYT1B (phosphate cytidylyltransferase 1B, choline)
- PEBP1 (phosphatidylethanolamine binding protein 1)
- PEBP4 (phosphatidylethanolamine binding protein 4)
- PEMT (phosphatidylethanolamine N-methyltransferase)
- PITPNA (phosphatidylinositol transfer protein alpha)
- PITPNB (phosphatidylinositol transfer protein beta)
- PITPNM1 (phosphatidylinositol transfer protein membrane associated 1)
- PITPNM2 (phosphatidylinositol transfer protein membrane associated 2)
- PITPNM3 (PITPNM family member 3)
- PLA2G10 (phospholipase A2 group X)
- PLA2G12A (phospholipase A2 group XIIA)
- PLA2G12B (phospholipase A2 group XIIB)
- PLA2G15 (phospholipase A2 group XV)
- PLA2G1B (phospholipase A2 group IB)
- PLA2G2A (phospholipase A2 group IIA)
- PLA2G2C (phospholipase A2 group IIC)
- PLA2G2D (phospholipase A2 group IID)
- PLA2G2E (phospholipase A2 group IIE)
- PLA2G2F (phospholipase A2 group IIF)
- PLA2G3 (phospholipase A2 group III)
- PLA2G4A (phospholipase A2 group IVA)
- PLA2G4B (phospholipase A2 group IVB)
- PLA2G4C (phospholipase A2 group IVC)
- PLA2G4D (phospholipase A2 group IVD)
- PLA2G4E (phospholipase A2 group IVE)
- PLA2G4F (phospholipase A2 group IVF)
- PLA2G5 (phospholipase A2 group V)
- PLA2G6 (phospholipase A2 group VI)
- PLB1 (phospholipase B1)
- PLCD3 (phospholipase C delta 3)
- PLD1 (phospholipase D1)
- PLD2 (phospholipase D2)
- PLD3 (phospholipase D family member 3)
- PLD4 (phospholipase D family member 4)
- PLD6 (phospholipase D family member 6)
- PLSCR1 (phospholipid scramblase 1)
- PLSCR2 (phospholipid scramblase 2)
- PLSCR3 (phospholipid scramblase 3)
- PLSCR4 (phospholipid scramblase 4)
- PLSCR5 (phospholipid scramblase family member 5)
- PLTP (phospholipid transfer protein)
- PNPLA6 (patatin like domain 6, lysophospholipase)
- PTDSS1 (phosphatidylserine synthase 1)
- SCGB1A1 (secretoglobin family 1A member 1)
- SGMS1 (sphingomyelin synthase 1)
- SGMS2 (sphingomyelin synthase 2)

Gene list: PC(15:0/20:3(5Z,8Z,11Z))
Link: http://www.hmdb.ca/metabolites/HMDB07947
